# SP1 (Sp1 transcription factor) (part 1 of 9)

Organism: Homo sapiens
Source: GTRD 20.06
Method: at least one ChIP-seq meta-cluster of the factor in the promoter, -1000 to +100 bp from the transcription start site

Bound genes (26680):
TMEM167B ANKIB1 BICRA-AS2 CPSF7 PEF1 KRTAP4-7 FOXA2 TLCD4 HNF4G SNHG1 RBBP8 PRELID1P7 HOTAIR BMS1P17 AC011455.1 ENSG00000276784 NPFFR2 KCNJ6 KCNJ2-AS1 PBX4 TGFBRAP1 AP005329.3 GDNF UBE2A ATP6V1D
ENSG00000250678 ENSG00000250644 ENSG00000242531 TMEM26-AS1 ENSG00000256151 TMEM184B USP2-AS1 PDE4B ENSG00000227946 EME2 GGH AL049870.3 EXT2 NCAPG2 TMEM222 PRR4 UGT2B15 SLC4A1AP PIDD1 SRSF1 ENDOV AC005786.2 ENSG00000279044 LINC01410 CCDC3
MRPL57 ID1 AC007686.2 TFAP2A FAM86KP FAM107B ENSG00000230154 EPHA10 MIR4690 ENSG00000279609 RPL10P8 CFAP95 UNKL-AS1 IZUMO1 CAGE1 ING1 NECTIN1 KRTAP19-5 ENSG00000226856 DUSP28 GLI4 LINC01250 SLAIN1 MYO1B-AS1 KCNC4-DT
LINC02547 AC067969.2 AL121672.1 ENSG00000256902 LCN12 PCGF3-AS1 ENSG00000218996 PPFIA2 MIR6779 SNHG33 LINC03053 SEC61B AC087627.1 TDRD15 FNBP4 AL512274.1 CETP IL11RA ENSG00000267408 ENSG00000257658 RGCC IDH1-AS1 GCC2 COG7 SLC16A13
MIR9-3HG MIR4725 ENSG00000186676 C19orf84 AC087239.1 IDH3B MAN1A1 MIR6889 KDELR3 PLK3 ENSG00000254706 CITED1 EEF1D AL117190.2 VAMP8 GPR139 SLCO1A2 LINC02572 TMEM9B ENTPD6 NFX1 ENSG00000254762 ENSG00000225981 SDC1 ENSG00000279187
LINC02381 AHCYL1 ENSG00000164616 PRKCI ENSG00000263809 ENSG00000251675 DEPDC5 TMEM177 LINC01275 GNAI2 MUC13 ENSG00000266969 AC015878.2 ZNF548 ENSG00000276678 ENSG00000283208 VCAN AC107294.3 SLC38A11 RPP25L ANK3 UPP2-IT1 XRN1 ANKRD30BL ZNF320
NDC80 ATP8B2 LOC105375924 CTDSPL2 ANAPC2 CDC37L1-DT ADISSP UTF1 ENTPD3 TRIB1 LOC392145 AC007193.1 ACSM5 EFCAB11 DCAF13 LIMS2 PRM1 CCDC28A SCML4 ENSG00000263934 CNTNAP5-DT SIX3-AS1 ENSG00000257878 AC025370.1 NUP43
LBX1-AS1 LOC124904701 MIR203B KIF12 SERPINA7 MAGOH-DT MIR6769A ENSG00000248986 TIMP1 LYPLAL1-DT SEC14L4 ENSG00000279981 LOC105371022 FKBPL CD274 RPS6KC1 NUDCD2 NSD2 ENSG00000226510 UCK1 NR4A2 AC008737.1 BCKDK RPL24 KMO
TFF3 ZNF184 NCSTN RUBCN SLC32A1 GUSBP1 ZNF37A AL139412.1 AP004609.1 BASP1-AS1 ENSG00000214347 ENSG00000244649 NRARP NARF AC084262.1 ENSG00000257477 HSD11B2 ENSG00000260899 BZW1-AS1 RNU2-37P Y_RNA IRAG2 RNF212-DT OTUD4 RALGAPA1
HABP4 ENSG00000283138 ENSG00000279036 MIR3907 ENSG00000227080 PODNL1 ENSG00000218350 DIPK1C PLA1A ORC3 PAPPA2 INPP5D ENSG00000186369 CSNK1G2 UNC93B6 ARHGAP19-SLIT1 ENSG00000225392 GMPR2 NT5M NHERF1 RAB28 ENSG00000259609 DLGAP2 SLC44A2 LOC105371993
OTUD7B ALG3 SRSF9 STX4 LRCH1 LINC03014 ODAD4 ENSG00000246627 YES1 LOC124900285 ENSG00000266575 C5orf63 RNU6-1013P ZNF605 PGAP4 ENSG00000232912 ENSG00000230593 NME3 ENSG00000235083 METTL6 CTU1 TCAP ZC3HAV1 CHRNA7 ENSG00000272081
ENSG00000277269 PACRG-AS1 ENSG00000255508 ELL3 LINC02846 TCTA SERPINE1 PPP1R12B TMEM9 ENSG00000275981 YRDC LINC01903 ERCC8 MBTD1 LDHAL6A HDGF ENSG00000267321 RARG ENSG00000234565 ILK BTF3P14 HSPB9 UBE2W MMP2 RPL39L
WASHC4 AL160271.2 NUP88 USP34-DT HEYL FLRT3 LRRC52 PITPNC1 SLC12A2-DT IL17D MIR328 NODAL MIR3918 METTL22 CNMD SRD5A3 LINC02908 NUDT12 AC012065.1 NRCAM AC093424.1 CTSE PEX16 LINC01856 ZNF215
MKS1 ENSG00000231304 UCP3 LHX5 LAMB4 SPTSSA DLGAP4-AS1 CAMK1 ENSG00000260584 TMEM61 PRADC1 IFT56 GML LOC124903629 RNU6-1116P ENSG00000283533 C3orf80 RNF10 RNU6-728P SHISA4 RNU6-599P AL137060.3 TEPSIN TEF WWC2-AS1
KRT26 LIN7A COX18 ZNF182 ENSG00000234709 ENSG00000276609 RNU4-63P ENSG00000229749 HLA-DRB1 LRRC1 GBP7 CLCC1 COX6A2 C17orf58 SCPEP1 CCDC12 MIR1226 LRRK2 COL6A3 ENSG00000254811 IFT80 TRPC5 ATXN8OS CD226 DZANK1
AC087190.2 FAM171B CPD ENSG00000259755 BCL2L2-PABPN1 ZNF57 ULK3 ITGA6 SLC2A9-AS1 SLC15A4 AIG1P1 LZIC FREM3 FBXO27 ENSG00000255007 C20orf144 AC121761.2 PSMD7 ZNF420 MEI1 ENSG00000234699 B4GALT5 ENSG00000276722 ODAM TSPAN2
SPIDR AC022706.1 AMH DNASE1L3 AC003965.2 ENSG00000255669 ENSG00000258675 NR2C1 ENSG00000232212 CKMT2 TFIP11 EXTL1 AL513190.1 ENSG00000255992 RBBP7 HAMP AC091564.5 ATP13A4 DNAH7 LINC00200 ENSG00000231544 OGFOD1 AC097532.2 CYP39A1 ENSG00000279243
NALF2 PTGER2 GPR146 BHLHE22-AS1 GBX2-AS1 SMPDL3A RPL10P15 ENSG00000260669 TUBG1 GNPDA1 RAP1GAP ZC3HC1 CDH3-AS1 LIPG SLC10A1 SMTNL2 S100A3 CCNY MIR6771 INMT-MINDY4 DUS1L MAJIN PHLDA1 MRPS18C AC018521.2
OXSR1 CHN2 TRIM23 ENSG00000256640 ODAD2 TFPI2 AC020658.5 LHFPL4 SLC25A22 PRDX4 HMGA2-AS1 ULBP2 MPND ENSG00000270681 PLLP N4BP2L1 ENSG00000270344 ACSL6 KDM3A MIR4671 NEBL ENSG00000270966 SNORA21 ENSG00000258086 MIR4538
AC008060.4 AC021818.1 AC008115.1 CDC25C ERAS LCTL PBRM1 PPM1E FOXK1 PNMA2 MARCHF10-DT LINC00473 CST6 PKP4 FLCN IARS2 ENSG00000257839 RNU6-411P ENSG00000213204 NSUN5P2 RN7SL353P AC012511.1 AC114271.1 RNA5SP45 LINC02535
SLK TRA2A BCL9 LINC02957 TWF2 LANCL1 TTBK1 AL137220.1 OSER1-DT NOLC1 CWH43 UBE2U ENSG00000179082 MYF5 AC021016.3 EN2-DT ENSG00000231466 LINC02753 TMEM59L ENSG00000231184 NDUFS1 FOXH1 ACBD7 TENT5C RN7SL525P
SLFN5 PPP1R3E ABI3BP AC140118.1 ENSG00000236540 HOXD12 ENSG00000232412 BAP1 CR936218.2 MINCR ENSG00000064489 FLT1 ENSG00000227205 HOXA11 ENSG00000257364 SNX1 MIR6802 DIO3OS ENSG00000227236 GJC2 DPP6 ENSG00000231231 FDXR FRAT2 ENSG00000227141
GLCE HEY2 SPICE1 MLPH FARS2-AS1 ZC3HAV1L EP300-AS1 MGAT3 KIF3C ENSG00000250349 CASC3 MGRN1 RPS3A HINT2 PTPN13 ZNF580 NUTM1 KIF4A C9orf50 LINC02615 AGFG2 PDHA2 HMGB1P7 ELFN2 AC108142.1
KCNQ1OT1 ENSG00000280331 SIGLECL1 DNAJC8 PPP1R12C WDFY3-AS2 ALDH4A1 ENSG00000229970 MYLIP ENSG00000271890 RADX KLHDC3 AGAP1 TUBB4B ENSG00000280440 ENSG00000267385 ENSG00000282870 ENSG00000259430 TSPAN3 RPS6KA5 PDE6G MAGI2 CAAP1 NCKAP1 ENSG00000232298
FMO5 LINC03040 TPM2 ENSG00000228305 LAMTOR5 IKBKB-DT RNF114 MT-TA NPAP1P4 AC009163.7 GS1-24F4.2 LEPROT MXRA8 PDE8A RPS27AP16 SLC26A9 B3GAT3 AL731577.2 CCDC124 PAM EIF2AK3-AS1 ENSG00000277764 RELL2 ENSG00000256969 ARL2BP
LOC107984643 CASQ1 NLE1 PPFIBP1 KIAA0825 ENSG00000258671 MIR924HG CD247 CBX7 PRKAB2 ENSG00000225806 USP33 MYOD1 AC022893.1 GMPPB CEP83 AL138966.2 CDC123 ENSG00000283563 EIF4A3 ENSG00000230899 POLR2F EFR3A U2AF1 AFTPH
VEGFB DAPK1 NRXN1-DT BMP8B ENSG00000261832 AL133343.1 LGALS4 ACSS2 SPTBN4 CUL5 SALL4 TERT LIPC ENSG00000228782 DNAAF9 ALG2 PGBD1 KHSRP ORC5 ENSG00000279339 TRMT10A STK17A ZSWIM2 AC012508.1 PRKRIP1
RIMS3 RIT1 LOC124903037 PJA1 PSMA3 STMP1 GFM2 B4GALT2 ENSG00000225871 ACSM3 CALR3 SLC34A1 TRNP1 ENSG00000280212 ENSG00000255958 GDF6 PPARD PRCD NKX1-1 BPTF ACOT13 TRAK1 APOO NOP16 ENSG00000224205
MIR6864 HTRA4 ENSG00000279069 Telomerase-vert CSTP2 AC010271.2 ENSG00000260007 DHFR2 CPNE3 FKBP1B RNA5SP425 RHOG PTAR1 AL359232.1 SACM1L PBLD LINC01350 FES OR10J6P ARID2 LINC00632 TRGV7 LINC00466 DIAPH3 LMBR1L
RPS6KA4 KLHL5 FEN1 PRPF40B HEMK1 NKG7 KCNJ14 AC091588.1 FGFR2 LINC00654 RNA5SP152 MPIG6B MIP OXGR1 MAP7D1 FNDC3B KDM4B SCYL2 ABCA4 PIGB AP003354.2 CDS1 YAE1-DT ENSG00000251682 ASIC2
TOMM20P3 KBTBD11-AS1 CAPN7 REC8 SUN1 EDRF1 PEX11A ENSG00000225205 RPS2P37 FOXP4 MYLK CLU KRT8 CNTN5 AL158055.1 RGS19 DDX18P3 AC019254.1 AC018761.2 SNORD27 PPP2R2B-IT1 LAMA5-AS1 ENSG00000278942 SLC38A7 LOC124906712
CCNG2 DCUN1D3 AC110769.1 AC084082.1 C1orf141 H2BC14 EMX2OS UBOX5-AS1 MOB2 SH3BGR PHYH NSMCE2 TMEM38B AC103809.1 MRPS35 ENSG00000276771 AC111170.2 TPCN1 LOC124904642 CYFIP1 ENSG00000163156 CCDC91 PRDM16 ADAMTS16-DT AL591845.1
LOC101929698 MIR6726 DPH6 ELOVL6 CCDC125 ENSG00000219186 MIR3150A AC092944.1 ENSG00000229097 FAM13A HACL2 PREB ENSG00000230155 LCN2 PRKAG2-AS2 ADRB3 ENSG00000224251 DIDO1 ENSG00000225650 TLX2 PROS1 CEBPG CEP170B AOAH HCG18
ABCB11 ENSG00000271698 RPGRIP1 IMP4 ENSG00000254692 SLC30A8 KCNJ13 GAS6 C21orf58 LINC02525 AC004080.1 THADA AL132655.2 FAM21EP HMGB3P22 MIR493 EGFLAM RAB42 IFT57 LGALS3BP SLC30A2 ENSG00000255093 MIR346 PHGDH SLC12A2
GRAMD1B ENSG00000226747 NSMCE1 H3-3B MTUS1-DT STK32B ENSG00000230400 ENSG00000233664 MTFR1 HSF4 QSOX1 RNU6-1158P ENSG00000254979 THBS4-AS1 AC087752.3 CDHR3 AP003068.1 MAP3K2 ADTRP NCBP3 ENSG00000256100 SDAD1P1 C3AR1 GATAD1 ST18
TNFSF12-TNFSF13 ENSG00000227790 ENSG00000259970 ZSCAN10 TNFRSF10D RIMOC1 ATP5MC2 ENSG00000225727 ENSG00000228437 DNAJA1 COX6CP18 DCC PTPN3 SNORD14D ETV1 AC005288.1 ENSG00000224358 KCTD8 ENSG00000250609 OLA1 CNBD2 MIR183 ELANE VPREB3 PRKG1-AS1
FBXO30 ENSG00000261147 ZNF799 CALCRL TGM5 ENSG00000235214 SLC45A4-AS1 ONECUT2 CDCA5 LOC101929494 ENSG00000280414 H1-9P CCNH MIR33B AP001781.1 LINC00921 MARCHF6-DT HCP5 AL365330.1 TGM6 IGFL2-AS1 HSPA2 MAN1A2 AL445645.1 MIR3142HG
PRRT1B GNPDA2 ASTN1 RPS6KB2 LIAT1 CCR6 ENSG00000204894 GZMK HSPA1L KLC4 SPATA7 FMNL2 TMED1 ENSG00000279956 PIGN RNU6-919P ZNF778 GPR37L1 NDUFS7 PGAM2 ENSG00000272162 ENSG00000229836 ENSG00000272562 ENSG00000282381 GCH1
S100A14 RPS2P7 NCAM1-AS2 SNRPF SOX5 TPH2 DAW1 CRABP1 SOX9 RBM15 MARK4 POU3F2 TBCEL DANCR COBLL1 ENSG00000243479 ROCK2 FOXO3 ENSG00000215006 ENSG00000244490 ENSG00000226067 ENSG00000239899 ENPP1 ZNF213 ZC2HC1C
HIST1H3C KRT18P65 EBLN3P PRPF19 ENSG00000228791 DMTN RPL23AP18 RHOBTB3 MIR499A GNG2 ENSG00000279296 YBEY SLC7A14 HLCS ENSG00000257319 POLR2M ENSG00000257883 HMX1 VNN1 FSD1 KPNA4 LRWD1 SORD AADAC KLK1
RN7SL685P RORA-AS1 THOC1 ATRN SLITRK4 CDC6 MYO15A TMED2 HHAT SEPHS1 CRYBG2 LINC02274 CRPPA-AS1 HELB HERPUD2 AC104758.4 TRUB1 RNU6-1262P F9 ZNF747-DT ZNF460-AS1 HOXA11-AS RAB34 ENSG00000226435 MYO6
AC102941.1 ISOC2 ZNF727 TENT5B FAM8A1 MIGA1 AC017104.3 C5orf15 SLC6A18 MRRF DLG3-AS1 DHRS7 USP46-DT FGF6 PSMD14-DT LOC124906002 AL606537.1 FLII ENSG00000277465 SLC9B1 MRPL35 CLN8-AS1 ENSG00000273046 TNF INPP5A
LINC02880 AKAP12 RNA5SP103 TP53I11 BSG CCNB1 AL121992.2 CALD1 TTC36 ENSG00000259433 FLG-AS1 DNAJB6 APOC1P1 AVPR1B-DT NAT14 AC021736.1 MAFF ENSG00000224043 HJV DEF8 DIMT1 MSC-AS1 SLC25A51 ENSG00000224232 NDFIP2
APPL1 ENSG00000258179 ENSG00000211674 EFCAB12 LOXHD1 TIPRL BTBD3 SLC10A4 LINC01986 MEF2C-AS2 ASCC1 ENSG00000276100 NR6A1 OTUD6B-AS1 AL592295.4 ENSG00000279877 RNU1-119P MS4A13 NKIRAS1 BOD1L2 SEC61G OSBP2 PHOSPHO2 SEMA3F-AS1 AC051619.7
AC145207.7 EPN2 ZNF529-AS1 PEDS1 ACOX1 KY EFNA4 YIPF5 ENSG00000258691 ZNF816-ZNF321P TTC4 TLX1NB LOXL4 BCHE PRAC1 AC005954.2 AC019131.1 CEACAM18 NRTN C2orf48 SHOC2 NSUN3 STPG1 SNHG8 MIR3197
TNPO3 JCAD KTN1-AS1 AP003064.1 AC005828.5 ENSG00000242387 NHSL2 AP4B1 HCG20 AC144450.1 ENSG00000250448 ENSG00000274481 ICAM2 BICDL2 ARL6IP1 FILIP1L ENSG00000270593 CENPI RIN2 HSD17B7P2 SF3B6 AC008443.3 AL513523.3 PDHA1 LOC124902537
MIA LINC02772 AC008567.2 ENSG00000236352 FAM237B ZNF567 LOC105375523 SEPHS1P6 SPIN2B ENSG00000176882 OCRL TRA2B CYP3A7 N4BP3 RAB6A STRN SPAG8 TRBV9 MIR3667HG AP002770.1 CENPQ NBPF19 PTENP1-AS ICAM4-AS1 LHFPL5
THAP9 PSMD4 ITSN2 ZNF749 ENSG00000251593 SZRD1 CD5 ERMP1 AC018450.1 VPS13C AP000864.1 ENSG00000236255 OR5BH1P PDCD1 ENSG00000259053 AC022509.4 NAGS RPL7A ENSG00000259251 CYP2R1 snoZ196 RN7SKP241 CSMD2 GDE1 MYBPHL
TMEM14B-DT TGFA SPOCK1 TUBB2BP1 COTL1 CORO6 NAE1 SLC39A4 ENSG00000180105 TMEM38A ORC6 KRT89P ARL8BP1 ANKDD1B AC008164.1 CUL3 SLIT2 RAD52 ENSG00000259115 AL163974.1 AF111169.2 RN7SL653P CR559946.1 RIPOR3 CCN4
ACOXL-AS1 ZNF154 ENSG00000256925 PTPRD-DT MED12 ENSG00000227482 FRG1JP AP3D1 ENSG00000283511 RTF1 PPP2R3A EPHX4 C1RL-AS1 POMP RAET1E ENSG00000226557 AOPEP COL13A1 AC104825.1 PBX1-AS1 TSPAN9-IT1 PFKP-DT FAM218A ENSG00000240002 CTRB1
SUGT1P4-STRA6LP-CCDC180 CYP2D8P PPP1CC FAM162B AC000403.1 AP006547.1 NAXE ENSG00000213987 SLC25A5-AS1 MOCS2-DT KIF14 PABIR1 AMN1 ENSG00000235058 ENSG00000250666 PTTG1IP SETDB1 LIMS1 TLR6 ENSG00000259161 RNU1-7P NAP1L1 ENTPD1-AS1 ENSG00000230097 RN7SL646P
LGR4 AC004908.2 IMPA2 ENSG00000231909 ZFAND2B ANKRD40 WDR45B AC091180.5 CHST7 AC008687.2 RPS20P29 ROM1 UNC5B-AS1 TGFBR3 GTF2IP4 SPDYC ENSG00000257199 FAM76B BMERB1 LCN6 UXS1 ENSG00000272980 BCL2L14 RAB44 CCDC77
LINGO1-AS1 CA5A ENSG00000245904 ALG14 ENSG00000280062 MIR4733 MED28 ENSG00000255182 ENSG00000239523 LINC02366 ENSG00000269151 MIR5700 RPL18AP6 AGK-DT NANS PANK3P1 RNY4 WNT9A FAM171A2 CXCL17 DAAM1 GCLM SSC5D ZDHHC23 CD81-AS1
RNU6-592P ARHGEF40 ZNF423 AC073957.1 RARB TUBA1C ENSG00000238173 PROSER2 AL133304.1 NDUFA5 ENSG00000256804 AL359878.1 ENSG00000257355 ENSG00000261595 KRT79 SPOP PITPNM3 DDHD1-DT ZNF93 SLC25A3 B3GALT5-AS1 FRY ENSG00000251108 CHMP4B UTP25
GTF3C5 RNU6-7 MICALL2 EIF2AK4 TEP1 ENSG00000263125 AC018761.4 ENSG00000205794 DDX6 DTX3L PPP1R9A TDRKH ENSG00000230294 ENSG00000228445 NCF2 SLC25A44 ZNF703 AC113192.1 PREP MIR619 ETV7 SEC31B BLTP3A TMT1B MT1M
DTX1 FBXO2 ATN1 AC083880.1 AC254633.1 LINC00471 ARHGAP23 APTX GPR141 PLAAT4 UBXN1 Z98885.3 ST8SIA5-DT CANT1 MIR4257 ENSG00000229207 AKAP13 SNORD114-20 AP003119.3 DUOX1 DGKI TYW1 SAMD13 SRP14P2 DTWD2
AL035250.2 CA4 HIPK1 SNORD71 IFNLR1 DTX4 PXYLP1 LOC105370921 MALT1-AS1 DNAJB5-DT MSH6 SPATA18 CCZ1 ENSG00000279491 GM2A PCYT2 ENSG00000272853 ENSG00000260924 NDNF HEXB BRME1 SLC9A3-OT1 EIF3J-DT SRL RIC1
ENSG00000254943 AC017100.1 AC006159.2 PPFIBP2 C2orf92 MT3 GULP1 AL109837.2 GUCY1A1 ENSG00000213117 AC090607.5 PRKAG2 PRIMA1 LOC124904544 RPS19 ENSG00000244286 AC008760.2 ENSG00000258402 GRHL2-DT CYLD NADK ENPEP VEGFD TOMM22 ZNF277
MALAT1 MTRF1 EVC2 AC104964.2 TNFRSF21 PCMTD1 AC004832.4 MFSD2B ARHGAP24 RNU6-813P PITX2 AC090229.1 PSMA4 LINC01776 TRBV4-2 ENSG00000271853 SACK1B RHOXF1P1 MIR3621 NUP62CL TSLIG3B ENSG00000267142 CDC20B FYB2 CHD5
HLA-F ENSG00000226659 SPECC1-DT NPAS2 LINC02990 AL356740.1 AL353771.1 LOC124900399 DDX10 GCSAML ENSG00000111850 ACAD8 ANAPC1 HK2-DT HK2 CERS1 ENSG00000206145 RALBP1 TBCD PLEKHF1 PLEKHG1 MIR6816 TRMT1L CARF TEKT4
KMT2D ZFAND5 DAAM2 ENSG00000267099 INIP ENSG00000223485 CDC42P1 AC243654.1 EIF2S3 AC122688.2 PLK2 ZNF646 ERI1 ENSG00000258924 C3orf70 AC136475.7 RUSC1 ENSG00000253258 ENSG00000279691 PELATON RNU6-951P CD68 SMG1P5 RAD23B ATP1B2
EGR2 TIA1 RAB7A TBC1D9-AS1 TEKTIP1 PTGR1 ENSG00000283627 PDCD2L ZNF326 AC027688.2 TELO2 TMEM239 CPZ GLB1 ANAPC4 DOCK8 SYT16 C3orf52 ABCA9-AS1 FSCN3 DNAJC27 FAM114A2 TRABD-AS1 ENSG00000267148 RNF181
ENSG00000259088 AMOT RAB27B RTN4RL1 HLA-H B4GALNT2 RN7SKP292 SAMD4B AC034102.3 ENSG00000229107 KCNC3 CNP PYCR1 SPATA31E1 SCD5 PDS5B SIL1 TSPAN6 ENSG00000260851 MED28-DT EAF1 CHODL PGAM1 SMG1P1 HPS4
RPL36AL ENSG00000258082 LINC02641 HCG9 RNF32 MED30 INTS12 ENSG00000269469 ENSG00000272894 IGSF8 RBM26-AS1 TSSK3 ENSG00000258404 SPDEF NUP210L ENSG00000280446 DECR2 FSTL4 PPP1R2 AC092068.2 MIR5687 BX255925.1 FAM120AOS ZNF213-AS1 EWSAT1
CENPX LOC124900436 BCAS4 RAB27A ENSG00000151327 ENSG00000251661 ENSG00000281620 PDCD6IPP2 ENSG00000279250 SNORD34 LOC124904686 TSPAN5 KNDC1 SGSH SCNN1B NFIA CAVIN3 LOC101929270 NUDCD3 AC105275.1 RNVU1-6 AP001107.2 TPSG1 ENSG00000280003 IL21R
EYA4 RRP1B RCAN2-DT LINC02590 AC083841.2 OASL DHRS4L1 GALT RNA5SP333 PIGV SLC9A6 ENSG00000254105 LRRC74B ENSG00000283332 RARRES2P6 LINC00879 KRT18P56 ENSG00000253720 UBR7 AC124944.1 RXFP1 TFIP11-DT ENSG00000229400 KRTAP10-2 GSX2
ENSG00000280022 LINC01756 ENSG00000237027 AC136475.3 CBR1 PTGES3 LINC00612 ENSG00000139323 ZNF33A AC090206.1 AC104695.4 NIPBL SOCS1 IGF2BP2 SH3BP2 CYP3A43 ENSG00000211643 RPL5P24 A4GALT H1-4 BRIX1P1 SYS1-DBNDD2 ADA2 GRID1-AS2 REEP4
CFAP58 LOC124904778 AL035425.2 SWI5 MT-TW NALT1 TPCN2 OOEP TF ENSG00000233247 TLK2 LINC01671 HOXB-AS1 AC104662.2 ENSG00000233542 GLTP AP006287.2 LOC100422399 ORC4 AC243773.1 ANGPTL6 CPEB4 MIRLET7A2 C18orf15 ST13
ZACN HIF1A-AS3 CFAP299 LOC105376944 ENSG00000275069 PEPD ENSG00000226419 DRC3 AQP1 DGAT1 ENSG00000273908 KLHL21 SEM1 ID3 ZNF431 AC021242.3 ENSG00000269303 MSANTD4 COQ6 URAHP AC011498.2 ENSG00000237126 ENSG00000270243 LINC00667 ENSG00000228348
SPEF1 SCARA5 ENSG00000279161 ADAMTS1 MED15P9 RDM1 NSG1 AL611929.1 NIT2 AP001432.1 STARD5 SSUH2 CTSV EMSY-DT GRIFIN CSKMT PON3 ROBO2 NIPA2 ABCC11 AL034548.1 KRT8P14 ADRA2A UBE2B TMEM144
C1QL2 MRPL51 SNHG18 PGM2L1 EIF2AK2 ENSG00000224807 POLR2D AARD UBQLN2 SIRT5 MRPL34 ENSG00000228174 LINC02160 TMIGD2 ENSG00000279366 CYP1B1 RASGEF1B AC005726.1 SCAF8 SNORA71E GABRA4 TMEM132B FBXL7 TRIM69 SMIM12
SNX10-AS1 ARL3 AC107884.2 NFKBIL1 ENSG00000218617 ENSG00000264488 ENSG00000259784 TBC1D10C ENSG00000266771 ZFPM1 DIAPH1 ATIC LOC124904917 GIMAP1 POMZP3 ZNF239 LINC02245 BRD3 EVA1A TOMM40P4 PINLYP STAT2 DLX6 AL022323.3 ENSG00000270839
SNN LOC100422398 HOXB13 PPP4R2P5 LINC00385 ZNF595 CYB5B NAMPT-AS1 PIGO ENSG00000253799 ZNF516 PDZD11 TGFB1 LCE1E AC105206.1 PDE4D ENSG00000257359 SMPD4BP PLEKHA5 CAPN2 OLFML2B AL512306.3 MED1 TARS3 KRTAP10-9
EPHB6 CHD9NB SALL4P5 ENSG00000270929 HADHA PTOV1P1 ADCY6-DT ARL2 RPS16 RAB11B ENSG00000204434 AC073842.2 LOC105377329 RDH11 ACE2 LINC00680 LGALS9 ANKRD34C-AS1 SNAP47 LMNB1 SNHG28 RAB5IF DIPK1A MST1L FFAR4
ENSG00000254502 CRPP1 AC025183.3 CDC27 CDC34 POLI ENSG00000243915 HS1BP3 LOC100505942 TSC1 PPP1R3D GRK5-AS1 ENSG00000282996 RALA STX1B MRPS26 AC023509.3 DNAJC19 MIR4665 MIR6790 SND1 C19orf38 GPBAR1 EOLA2-DT RAB11FIP4
KLHL33 HCST ZNF271P PRR14 AC122138.1 PDIA4 ENSG00000266910 RNFT1 FADD MIA2 KIAA0513 IL40 MIR6804 MT-TM ENSG00000235042 GAL3ST4 VDAC2 ADAMTS12 PARVA GTF3C6 EMG1-1 ENSG00000269352 ENSG00000279368 PRSS2 GABARAPL2
SBNO2 NEK11 RNU4-1 PSMD8 MMP25 EMB REEP3 AL133396.2 AC008676.1 LINC02410 LSM11 SUPT20H MIR199B RPL36AP48 LRRC2 HOXC13 AL160006.1 ENSG00000269590 ATP5PF RD3 PDE4DIPP6 MMADHC NFIC MECP2 RNVU1-22
WDR5B-DT NFKBIB CLEC3B CUL2 MIR6799 ENSG00000215158 PIGU SP110 UBXN4 ENSG00000269495 SPRED2 NUDT19P4 ENSG00000265916 MVK FAM13B WFIKKN1 AMPD3 KRT10 FIGNL1 ZNF702P ZBTB44 ENSG00000260927 PISD PRSS3 FEZ2
ENSG00000229228 RPS29 CSNK2B LINC00581 SLC15A1 SECTM1 WASL DUSP1 SLIRP RPL12P26 ENSG00000255552 PATZ1 INTS1 RABGAP1L AC090630.1 TIGD2 CELF1 ENSG00000242358 JPT1 MFNG BBLNP1 MSMO1 RN7SL202P LOC100419624 ZNF682
APP-DT MIR6892 GSK3B-DT NTSR1 MESP1 CHROMR AC012313.9 RN7SKP190 TMED10 CCHCR1 SNORD15B MDH1B MOB1B ZNF222 AC018730.1 KIF22 MED26 PHAF1 MIR148B SUGT1P4-STRA6LP DUOXA1 MSRB3 DRC11 CCDC15 ZSWIM9
SH3RF3 HTATIP2 GRAMD2A MTHFD1 ZBTB34 SNRPA GADD45G FUS GPATCH1 PKP4-AS1 AC118754.2 BRAT1 LINC01447 CACNA2D3 AADACP1 ARMCX4 RAD21-AS1 LMAN2L AGBL4 LINC02458 USP1 MIR593 FMOD RPL23 B4GALT4
RNA5SP498 GTF2H3 SLC38A8 RASAL3 ENSG00000229715 SNRPB LINC01783 CELSR2 POLR1C HIGD1A HMGXB3 PRDX6 ENSG00000269179 AL031775.1 ZNF781 BSX ANKRD7 TMEM132E RPS4XP10 ENSG00000260430 ENSG00000213205 YAP1-DT ZNF775 C16orf46 KCNMB2
AC021180.1 STXBP2 HTD2 ENSG00000233885 ENSG00000249956 ENSG00000271581 MIR378A TMEM60 AL353801.1 DGCR11 TMED7 ELAPOR2 PTGFR SEBOX PNOC DYNLT4 UBE2Q2P1 AC021351.1 ANKH ACSM2B RNU6-819P WASF1 LOC124905068 BLOC1S1 MLF1-DT
ERMAP SMIM15P2 AC104002.3 H2AC6 HSCB CHEK1 ENSG00000188002 CHD8 PIK3C2B AC084125.3 ELOC ENSG00000259863 INA MIR4717 BBS12 DAZAP2 LINC01360 LOC105373418 STARD13 GPR137B ENSG00000280987 RN7SL732P AC092140.1 CST7 PLEKHM2
AC114730.2 ENSG00000251526 TMC6 CLDND2 PACS1 SERTAD4 LCK PSME2P3 ENSG00000270562 LGI4 ENSG00000226864 SLC28A2-AS1 ENSG00000254265 P4HB NBPF3 FEM1AP2 KRT8P12 MTNR1A CCNB3 AC008434.1 MIR4489 ENSG00000258611 ENSG00000213250 ENSG00000258741 SESN2
AC092535.4 LINC01968 LINC03009 BAMBI CMYA5 MRPS28 MPDU1 IQGAP2 AC010654.1 TTTY4B PTPRD-AS1 AC010333.3 FGFR3 ENSG00000214433 FAM161A RASA2 CLCNKA IMP3 ENSG00000256913 INTS6-AS1 MSMP SLC35E4 CRHBP AC004706.1 HMGB1P50
LINC01551 LOC124900560 BMP10 PLEKHO1 ENSG00000259461 RN7SL381P ZNF490 PAPOLB ANKRD18B DLGAP3 TBATA KIZ OVOL1 CSRP1-AS1 ADIRF TM9SF2 PYCARD ENSG00000258748 KARS1 PRXL2C MAPK11 AC092431.1 MIR153-1 ENSG00000229511 SPATA31B1P
MIR196A2 DOC2A NPC1 DENND6B ATP1B3 SCAF4 ENSG00000227838 RNF208 SNX15 MIR365BHG MIR659 HBE1 GIT2 TCTN3 ENSG00000283229 SMG6 FRG1-DT CSTF2 LINC02608 NDUFAF8 OLFM2 MIR625 HOXB1 EHD2 ENSG00000272524
ENSG00000259316 ENSG00000243440 AL161937.1 CREB5 EVA1B ENSG00000232504 BUD31 ENSG00000237398 ENSG00000277112 SSPN WDPCP CTSL3P GTF2IRD1P1 ENSG00000259531 MIR208A BSN CBLN3 AC022400.2 ARMCX2 UBE2V2P4 METTL5 UBALD2 TTC8 TESPA1 AL355472.3
RANBP6 TBPL1 ENSG00000260403 DIS3L-AS1 NBAS STEAP2 AP001453.2 ERICH1 MADD TLE7 ENSG00000224758 PRKAR1B PTEN DHX58 SLC27A6 AL359532.1 SNORC LFNG ANKRD55-AS1 ENSG00000267426 BABAM2 PSMD5 CES5A SIRPB2 MIR6762
IDH3G ARL17B TZMP1 TLE3 IGLV11-55 ENSG00000269749 SMIM22 GJA1 AC116366.1 ENSG00000234062 KCNE1 ZNF444 PRSS35 ENSG00000226330 COX6B1 DDX4 ZBTB45 GPATCH11 EXOC1 AL355297.2 ENSG00000254860 ILF2 KCNJ11 MICALL1 CENPM
AC100775.1 AKT1S1 LINC02950 DDIAS ENSG00000254367 LINC02068 TMEM26 LRRC8C-DT LMAN2 ENSG00000278380 AC106028.2 IER5 MIR4695 LOC101927993 FAM174B IGF1 LINC00877 ARK2C MAP4K5 AC016027.1 MLNR MIR7156 AC007610.2 FAM81A ENSG00000273272
SIAH1 ENSG00000262099 GRM1 MGME1 ENSG00000253218 TK2 SYT9-AS1 BISPR RMP24 RPS18 ENSG00000259334 HSPA9 NINJ2 AL031710.2 RPL10AP6 PAQR4 SNHG31 NEDD4 ENSG00000242198 ENSG00000253582 MIF4GD ANTXR1 LOC127814295 ESCO2 ENSG00000238021
CPB2 ENSG00000230385 HERC2P2 DDX31 CD248 BCL11A GAU1 SLC16A11 ZNF525 NUP35 ENSG00000237920 MRFAP1L2 AC002094.4 MYO1D TM6SF2 AC006450.2 RPL17P41 ENSG00000270330 ENSG00000253390 ZNF818P FGD3 AC100791.1 SOX14 AP001880.2 FBXO4
SEMA4A NUFIP2 ENSG00000258128 AP4S1 EXOC7 NOG NPHP3-ACAD11 CXCL6 DHRS9 NCOR2 ENSG00000228848 KHDC3L TMT1A ZNF257 CDK20 UPK3B GASK1B-AS1 ENSG00000237418 NUDT16L2P TAX1BP3 ALOX12 UNC13B EHMT2 PSME3 ANGEL2
WAPL AL049874.3 ARID5A RNA5SP415 AC108488.1 PCDHGB6 NAT2 LINC02614 PPP1R13B ENSG00000255517 AC025752.1 MED11 EMID1 MOV10 AC023794.5 CD9 ENSG00000259650 ENSG00000279689 AC100791.3 LINC00862 CXADR ENSG00000256155 GORAB-AS1 PGD SLC61A1
DNAH2 BAIAP2 AL137779.1 AC079384.1 HOXA5 MCRS1 ZC3H8 GAS2 RPS6KA2 PPP1R9B HADHAP1 RN7SL30P NKAIN1 KIF9 CEP44 ENSG00000278822 IGBP1C RN7SL332P KLHL24 ELL ENSG00000273870 MIR6858 PACRGL RNF152 ENSG00000249590
LINC02289 KIAA1191P2 FRMD3-AS1 CISD2 LRRCC1 SQSTM1 CPSF6 ENSG00000254678 C10orf71 IMMP2L LINC02377 ENSG00000255835 ENSG00000273259 TERC PROSER2-AS1 ATG4A HSBP1L1 ENSG00000262402 ENSG00000253981 ZNF518A NPAP1 GNA14 CCDC137 AL118505.1 NASP
PITPNA INTS3 GALNT2 SMS AC010319.5 CACNG5 MIR4787 AL645939.4 MIR7152 PBXIP1 EYA1 ARHGAP26 ENSG00000279637 FNDC1-IT1 VPS36 ENSG00000214657 TRIM71 PTER LIG1 HACD3 HKDC1 DIAPH2-AS1 ENSG00000236053 AL139230.1 PGR
AL162171.1 NEU1 AC011516.1 IRF7 SRPK1 COG3 AC011509.2 AL022157.1 ENSG00000250613 MTND2P7 DENR ZNF880 TMEM150A PPP4R4 SLC16A2 STOML1 HOXA2 MIR4757 MTCO1P3 DHRS4-AS1 PRSS36 ENSG00000205622 PWWP3A AMIGO3 CLXN
PRX RFX5 ARAP1 ENPP5 ACAA2 PTPRO UBTD1 RN7SL443P ENSG00000259195 LINC02777 ENSG00000182625 SNX8 ENSG00000260892 ENSG00000174403 RNU5E-1 NOXA1 CORO7-PAM16 LOC101927344 PABIR2 CEP164P1 ENSG00000255234 TACR1-AS1 CCDC34 USP47 SLC39A6
AC004156.1 STC1 ENSG00000237451 CCP110 KRTAP2-4 SLC41A2 ZNF550 CACNA2D2 COL20A1 NUCB1 LCIIAR MAP3K5 ENSG00000253569 DYNLT5 MAFG-AS1 PLAAT2 ENSG00000232857 LOC107986453 B3GNT3 LURAP1 SP1 CCDC121 ENSG00000272752 DDX3X PPP1R8
AKR7L ENSG00000250684 LOC101927708 SGPL1 SLC22A15 SUCLG1 RAB31 HSPBAP1P1 GGN KIF25 ENSG00000212961 UNC93A ENSG00000232259 ZNF836 SAMD15 LINC00028 SYT11 LMF1 ENSG00000198658 FFAR2 JSRP1 DCLRE1B TAOK2 ENSG00000238123 AP000879.2
PPAN-P2RY11 WFDC1 GID4 AC009093.2 DAD1 CD36 ASH2L KLRG1 GPR137C CLPSL1 NAGK ENSG00000259923 LOC102724594 AP005264.1 RCBTB2 MATN4 CREB3 ZNF793 ENSG00000227713 TAF1B LSAMP ENSG00000253971 ENSG00000261220 CHST10 NPPA-AS1
KCNH1 ENSG00000228043 DYNLT1 SEPTIN5 CYP4F22 PLXDC2 TP53INP2 CCDC136 RFTN1 BIRC3 CYP2W1 ATP1A2 EIF2AK1 NTRK1 MIR6893 B2M TRAFD1 INO80B PRLR CNOT3 MTCO3P22 RPL21P85 DSP-AS1 ENSG00000232467 TMX2-CTNND1
GFOD2 TIMP4 CDC37L1 DNTTIP2 FAU ENSG00000275468 AP001062.3 AC005562.1 AC051649.1 GALNT7 CR559946.2 PLCXD1 WDR43 ELL2 IGDCC4 EDEM2 SLC23A1 CEMIP2 AC015819.2 ENSG00000232230 RPL34 GNA11 MYLK3 ZDHHC22 SAR1B
MIXL1 CALCOCO2 LINC02043 MIR548AW PIAS3 TATDN2 SNX24 ENSG00000279010 ENSG00000260219 NEK9 BCAS3 DKKL1 ARHGDIA CPA4 ENSG00000281348 ENSG00000226668 AC016526.2 B4GALNT3 IDH2 ENSG00000261431 C19orf67 STX16-NPEPL1 TSLP C6orf89 TMEM225B
COMT AC087741.1 SOWAHD AC005332.4 ZNF146 HMGN1 CNST CAMK2G ENSG00000267986 SLC5A6 FKBP3 ENSG00000159239 ARMH1 SMO HHEX ENSG00000280607 FAM185A CHN1 ZNF606-AS1 AP5B1 ENSG00000279650 C1QTNF8 ARCN1 AC007493.2 ENSG00000280129
AL355994.3 PDSS1 SNORD50B UNC5D GOLGA4 PARD6B SNORA75 DYNLRB2 AC068112.1 MRPL28 LAPTM4A GREB1L CAPRIN1 RN7SL736P ATP6V1A HOXC13-AS HDC ATRNL1 ENSG00000273106 RNU6-1201P SLC9A7P1 H2AZ2-DT SLC38A4-AS1 KBTBD7 LINC00869
ENSG00000257302 SYNPO2L NCS1 MESP2 AP002893.1 ENSG00000231561 ENSG00000237352 LAS1L SRP54 ST8SIA6 FRG1HP ZNF280D RNVU1-1 ENSG00000230061 LINC01820 CXCL5 SH3TC2-DT PIGL F11-AS1 KCNA5 AL022315.1 AKT1 ENSG00000228485 ENSG00000271855 ENSG00000230310
GNAT1 MAGEB1 SNORA57 TEX14 FAM229A ENSG00000233491 CEP85L GUSBP2 CDC50B R3HDML-AS1 HLTF-AS1 GGCTP1 TMCO2 AC087623.3 PLAAT5 KIF5B LDHD LOC124905716 RTKN2 TBL1X C12orf74 NAT10 HMGN1P32 CCDC170 PRSS12
ENSG00000234721 DENND2A ZFYVE26 MIR5191 PLOD3 TAMALIN TSPO MIR6719 AC092120.1 ENSG00000279593 ZNF835 DENND2B ENSG00000186047 NSUN2 ENSG00000197536 KCND2 AEN MIR6729 LOC105372988 C8A UBE2D3 TOLLIP ADI1 LINC00607 THRA
KCTD9 AC061961.1 ENSG00000267220 HID1-AS1 SSBP4 DACT2 ECHS1 VIPAS39 WDR1 NRP1 SEPTIN7P13 MIR5699 ENSG00000226193 NINJ1 CNFN VAV3 ST8SIA1 TECPR2 STN1 VCP KRTAP10-1 PRH1-PRR4 SNORD60 KRT222 POLG-DT
CD4 EVA1C BTC LINC02747 MNMIP1 BLOC1S5-TXNDC5 LCN1P1 RNU6-1102P SCNN1D ENSG00000226666 LOC101928894 PNPLA8 GNRH2 IL22RA1 ANO1 ENSG00000239569 LOC643381 MFHAS1 RIGI TRIM39 ENSG00000272442 NUP107 DNLZ AC242426.3 ARID3A
LOC105373352 ZBTB4 SLC6A20 BFSP1 EIF3F CACTIN ENSG00000241661 CCDC13-AS2 RNU6-313P ENSG00000265451 RN7SL211P AC005632.3 SACK1A ENSG00000255016 SEL1L S1PR1 FURIN AIFM3 UGT2B28 PRR18 GRID2IP TBCCD1 MB RAD51C CSF2RB
CLECL1P LOC105370460 ENSG00000180015 ENSG00000224669 ARNT2-AS3 RNU7-160P AC125257.2 P3H4 GNE SEPSECS AC007283.1 CNGB1 ENSG00000242687 PHF12 RNY4P10 ENSG00000257599 SNHG21 PUS3 MUC4 ENSG00000279569 HCG25 HSPBAP1 ENSG00000258300 POU3F1 AL031600.3
PGAP6 MITF ENSG00000238290 SERP2 ZEB2-AS1 UBASH3A TNFSF10 ENSG00000228620 LOC105369908 NR2F2-AS1 PAK3 SQLE-DT AC022966.1 PAK1IP1 LOC101927727 TIMM17B ENSG00000150526 TREML1 MIR130AHG GTF3C2-AS1 FGF12-AS2 KLHDC10 SLC38A9 TIGD5 FABP5
ENSG00000182621 AC073842.1 CUTC ENSG00000272146 AC009120.5 LYN JPT2 PAXBP1-AS1 LOC101928053 PYCR3 SYT2 SUGT1P3 GABRG1 KCNG3 MBD1 SS18L1 SMURF1 ENSG00000227438 C8orf48 FITM2 CHST8 AL158152.2 ENSG00000235008 AL137009.1 DPH3
